Organism: Homo sapiens
Source: miEAA, miRBase Seed family mature

microRNAs (1):
hsa-miR-4278

microRNA set: UAGGGGG
